# asthma

Organism: Homo sapiens
Source: Harmonizome dataset HPO Gene-Disease Associations
Set type: phenotype
Association: gene-phenotype associations by mapping disease genes to disease phenotypes
Measurement: association by data aggregation

A chronic respiratory disease manifested as difficulty breathing due to the narrowing of bronchial passageways.. Tendency of the smooth muscle of the tracheobronchial tree to contract more intensely in response to a given stimulus than it does in the response seen in normal individuals. This condition is present in virtually all symptomatic patients with asthma. The most prominent manifestation of this smooth muscle contraction is a decrease in airway caliber that can be readily measured in the pulmonary function laboratory.|A form of bronchial disorder with three distinct components: airway hyper-responsiveness (RESPIRATORY HYPERSENSITIVITY), airway INFLAMMATION, and intermittent AIRWAY OBSTRUCTION. It is characterized by spasmodic contraction of airway smooth muscle, WHEEZING, and dyspnea (DYSPNEA, PAROXYSMAL).|A bronchial disease that is characterized by chronic inflammation and narrowing of the airways, which is caused by a combination of environmental and genetic factors resulting in recurring periods of wheezing (a whistling sound while breathing), chest tightness, shortness of breath, mucus production and coughing. The symptoms appear due to a variety of triggers such as allergens, irritants, respiratory infections, weather changes, excercise, stress, reflux disease, medications, foods and emotional anxiety. (Experimental Factor Ontology, EFO_0000270)

Genes (51):
- DOCK8 (dedicator of cytokinesis 8)
- MKKS (MKKS centrosomal shuttling protein)
- BBS10 (Bardet-Biedl syndrome 10)
- BBS1 (Bardet-Biedl syndrome 1)
- PLCG2 (phospholipase C gamma 2)
- HIRA (histone cell cycle regulator)
- MKS1 (MKS transition zone complex subunit 1)
- PEPD (peptidase D)
- NSUN2 (NOP2/Sun RNA methyltransferase 2)
- SHH (sonic hedgehog signaling molecule)
- NKX2-1 (NK2 homeobox 1)
- LIFR (LIF receptor subunit alpha)
- COX4I2 (cytochrome c oxidase subunit 4I2)
- CDSN (corneodesmosin)
- FLG (filaggrin)
- ERCC2 (ERCC excision repair 2, TFIIH core complex helicase subunit)
- BBS7 (Bardet-Biedl syndrome 7)
- ELOVL4 (ELOVL fatty acid elongase 4)
- IFT27 (intraflagellar transport 27)
- LRBA (LPS responsive beige-like anchor protein)
- PGM3 (phosphoglucomutase 3)
- ARL6 (ARF like GTPase 6)
- CEP290 (centrosomal protein 290)
- GP1BB (glycoprotein Ib platelet subunit beta)
- ALMS1 (ALMS1 centrosome and basal body associated protein)
- SCN4A (sodium voltage-gated channel alpha subunit 4)
- BBS12 (Bardet-Biedl syndrome 12)
- SPINK5 (serine peptidase inhibitor Kazal type 5)
- ARVCF (ARVCF delta catenin family member)
- BBS5 (Bardet-Biedl syndrome 5)
- CCL11 (C-C motif chemokine ligand 11)
- GTF2H5 (general transcription factor IIH subunit 5)
- COMT (catechol-O-methyltransferase)
- WDPCP (WD repeat containing planar cell polarity effector)
- NFKB2 (nuclear factor kappa B subunit 2)
- IDS (iduronate 2-sulfatase)
- BBS4 (Bardet-Biedl syndrome 4)
- LZTFL1 (leucine zipper transcription factor like 1)
- LIG4 (DNA ligase 4)
- UFD1 (ubiquitin recognition factor in ER associated degradation 1)
- CASP8 (caspase 8)
- TRIM32 (tripartite motif containing 32)
- ADA (adenosine deaminase)
- ERCC3 (ERCC excision repair 3, TFIIH core complex helicase subunit)
- BBS2 (Bardet-Biedl syndrome 2)
- TSPYL1 (TSPY like 1)
- CFTR (CF transmembrane conductance regulator)
- TBX21 (T-box transcription factor 21)
- TTC8 (tetratricopeptide repeat domain 8)
- TBX1 (T-box transcription factor 1)
- BBS9 (Bardet-Biedl syndrome 9)

Link: http://compbio.charite.de/hpoweb/showterm?id=HP:0002099
